phospholipid remodeling (phosphatidylethanolamine)
Saccharomyces cerevisiae, YeastCyc, ConsensusPathDB

Genes (6):
ALE1, GDE1, PLB1, PLB2, TGL3, TGL4
